microRNA set: GO0000184 nuclear transcribed mrna catabolic process nonsense mediated decay
Species: Homo sapiens
Database: miEAA, miRWalk GO mature

microRNAs (170):
hsa-miR-454-3p, hsa-miR-221-3p, hsa-miR-340-3p, hsa-miR-30a-3p, hsa-miR-92a-1-5p, hsa-miR-423-3p, hsa-miR-181a-5p, hsa-miR-23a-3p, hsa-miR-195-5p, hsa-miR-340-5p, hsa-miR-29a-3p, hsa-miR-501-5p, hsa-miR-1250-5p, hsa-miR-10a-3p, hsa-miR-708-5p, hsa-miR-149-5p, hsa-miR-505-3p, hsa-miR-1260b, hsa-miR-301a-3p, hsa-miR-148a-3p, hsa-miR-139-5p, hsa-miR-15b-5p, hsa-miR-218-5p, hsa-miR-124-3p, hsa-miR-21-5p,
hsa-miR-17-3p, hsa-miR-10b-5p, hsa-miR-186-5p, hsa-miR-106b-3p, hsa-miR-296-3p, hsa-miR-106a-5p, hsa-miR-346, hsa-miR-197-3p, hsa-miR-30b-5p, hsa-miR-99b-5p, hsa-miR-1296-5p, hsa-miR-505-5p, hsa-miR-125a-5p, hsa-miR-106b-5p, hsa-miR-33a-5p, hsa-miR-3943, hsa-miR-760, hsa-miR-222-3p, hsa-miR-18a-3p, hsa-miR-671-5p, hsa-miR-22-5p, hsa-miR-421, hsa-let-7g-5p, hsa-miR-193a-5p, hsa-miR-30c-5p,
hsa-miR-935, hsa-let-7e-5p, hsa-miR-192-5p, hsa-miR-3615, hsa-miR-196a-3p, hsa-miR-1303, hsa-miR-378c, hsa-miR-503-5p, hsa-miR-423-5p, hsa-miR-1307-3p, hsa-miR-342-5p, hsa-miR-196b-3p, hsa-miR-455-3p, hsa-miR-34a-5p, hsa-miR-140-3p, hsa-miR-769-3p, hsa-miR-19b-3p, hsa-miR-1-3p, hsa-miR-27a-3p, hsa-miR-23b-3p, hsa-mir-31, hsa-miR-107, hsa-miR-193b-3p, hsa-miR-1914-5p, hsa-mir-877,
hsa-miR-185-5p, hsa-miR-615-3p, hsa-miR-1227-3p, hsa-miR-320a-3p, hsa-miR-181b-5p, hsa-miR-1295a, hsa-miR-221-5p, hsa-miR-30e-3p, hsa-miR-93-5p, hsa-miR-29b-3p, hsa-miR-3200-3p, hsa-miR-24-3p, hsa-miR-32-5p, hsa-miR-3176, hsa-miR-128-3p, hsa-miR-331-3p, hsa-miR-10a-5p, hsa-miR-155-5p, hsa-miR-215-5p, hsa-miR-941, hsa-let-7b-5p, hsa-miR-576-5p, hsa-miR-99a-5p, hsa-miR-324-5p, hsa-miR-1180-3p,
hsa-miR-25-3p, hsa-miR-1229-3p, hsa-miR-27b-3p, hsa-miR-330-3p, hsa-miR-361-3p, hsa-miR-636, hsa-miR-766-3p, hsa-miR-877-5p, hsa-miR-92b-3p, hsa-miR-191-5p, hsa-miR-204-5p, hsa-miR-7-5p, hsa-miR-182-3p, hsa-miR-30b-3p, hsa-miR-1237-3p, hsa-miR-96-5p, hsa-miR-1226-3p, hsa-miR-3188, hsa-miR-1301-3p, hsa-miR-25-5p, hsa-miR-422a, hsa-miR-92a-3p, hsa-let-7d-5p, hsa-miR-1247-5p, hsa-miR-769-5p,
hsa-miR-342-3p, hsa-miR-339-3p, hsa-miR-484, hsa-miR-425-5p, hsa-miR-30d-5p, hsa-let-7a-5p, hsa-miR-182-5p, hsa-miR-335-5p, hsa-miR-193b-5p, hsa-miR-328-3p, hsa-miR-132-3p, hsa-miR-3605-3p, hsa-miR-26a-5p, hsa-miR-20a-5p, hsa-miR-99b-3p, hsa-miR-361-5p, hsa-miR-940, hsa-let-7c-5p, hsa-miR-744-5p, hsa-miR-183-5p, hsa-miR-181d-5p, hsa-miR-18a-5p, hsa-miR-93-3p, hsa-miR-652-3p, hsa-miR-125b-5p,
hsa-miR-22-3p, hsa-miR-324-3p, hsa-miR-17-5p, hsa-miR-504-5p, hsa-miR-877-3p, hsa-miR-100-5p, hsa-miR-148b-3p, hsa-miR-130b-5p, hsa-miR-16-5p, hsa-miR-320b, hsa-miR-196a-5p, hsa-miR-378a-3p, hsa-miR-30e-5p, hsa-miR-1915-5p, hsa-miR-26b-5p, hsa-miR-30a-5p, hsa-miR-20a-3p, hsa-miR-330-5p, hsa-miR-31-5p, hsa-miR-502-3p
